# response to gonadotropin

Organism: Homo sapiens
Source: Gene Ontology annotations
Aspect: biological process
Evidence codes: IEA electronic annotation

Any process that results in a change in state or activity of a cell or an organism (in terms of movement, secretion, enzyme production, gene expression, etc.) as a result of a gonadotropin stimulus.

Genes annotated directly (3):
- ALAS1 (5'-aminolevulinate synthase 1): involved in, IEA
- INHBB (inhibin subunit beta B): involved in, IEA
- LHCGR (luteinizing hormone/choriogonadotropin receptor): involved in, IEA

Further genes annotated to more specific terms (22):
GATA1, NPR2, HSP90AA1, GCLC, SCX, CCNA2, POR, SRD5A1, WT1, INHBA, EDN1, NOTCH1, TGFBR3, SLC5A5, PAX8, NSMF, FSHR, GCLM, TOP1, GHSR, SRD5A2, EDNRA

Identifier: GO:0034698
Synonyms: response to gonadotropin stimulus
Parent terms: is a response to hormone
Child terms with annotated genes: response to follicle-stimulating hormone (15); response to luteinizing hormone (7); response to human chorionic gonadotropin (4); cellular response to gonadotropin stimulus (17)
